malignant hyperthermia, susceptibility to
Homo sapiens, GenCC gene-disease validity submissions

Identifier: MONDO:0800188

Genes (1):
- TRPV1 (transient receptor potential cation channel subfamily V member 1): moderate (autosomal dominant, PanelApp Australia) PMID:29930394 PMID:32471784
